HNF4A (hepatocyte nuclear factor 4 alpha)
Homo sapiens, ChEA3 tissue library, pancreas

Content: genes co-expressed with the factor in samples of this tissue

Co-expressed genes (300):
VIL1, SOX4, KALRN, GPRC5C, SELENOP, FLRT2, DNAJC22, HEPH, LRIG3, AKR1D1, SERINC5, CAMSAP3, APOA2, GATA6, EXOC7, CGN, PCDHB5, NCAPD2P1, GTF2IP4, TRIM71, CLDN19, PLA2G12B, SMLR1, TMTC4, FLRT3,
PPFIBP2, DNMT3A, AMOT, FAT3, PKDCC, RAB11FIP4, C2orf72, TP53INP1, IGF2BP1, KDM5B, APOB, RELN, CDH2, UNC93A, GUCY1A2, SPHK2, FBN3, MEP1A, SHROOM3, FABP1, H3C6, VCAN, C5, TRIM24, ACVR2B,
PGA5, APOC1, SALL4, APOE, HKDC1, DSP, HAO2, FGFR4, NR6A1, PGA4, LIN28B, FREM2, CEBPA, DSC2, TMEM215, HIC2, PHETA1, FRAS1, ARHGAP42, OR4E1, IGSF3, VTN, CCDC141, SOAT2, TF,
SLC22A7, CRACD, NNAT, HUNK, P2RY4, CDH6, MMP15, MAGI1, FZD5, IPO5P1, OR4K8P, TBC1D16, PRTG, PROX1, HNF1A, MAGED4B, DPP10, DOK4, MTTP, F11R, MARCKSL1, OR4K7P, GLYCTK, TLN2, FNBP1L,
PLSCR5, HTR1E, UBTFL1, AFDN, SEMA6A, LAMA1, KANK1, LAPTM4B, ADCY6, SLC30A10, AC104131.1, TRIL, COL4A6, INAVA, FOXA1, SMIM10L2A, FAM151A, FBLIM1, WASF1P1, KIF13B, TRIM77, LARGE1, FARP1, ARID3A, PRODH2,
LRP6, ELAVL2, GCNT1, APOA1, TDRD7, NEUROG3, DPY19L3, ACSS3, PCDHB2, SLC39A5, ADAMTS9, CNTNAP4, FGA, CCDC8, CASK, CTNNB1, APOA4, ZNF48, F2, DIPK2A, ANKS4B, SLCO2B1, PLEKHH1, PLEKHG6, OTX2,
PCDHGB4, PXDN, PPP1R3A, CTD-2005D20.1, MAGEA5P, KIF26B, ATXN7L3, PTPRG, DPYS, HPX, CHD4, ERBB3, RHOU, PLD1, CEMIP2, CGA, SLC2A3, SP8, PABPC4L, DCHS1, SESN3, DPP4, PCDHA10, DCAF12L2, APOC3,
SLC2A7, ORMDL3, B3GALT1, LYPD6B, ZNF608, NUDT4, SERPINC1, VAV2, FGB, N4BP2, ATP2B1, BMP2, ZNF560, FGD6, CTNND2, GREB1, FGG, CLRN3, SERPINA11, PTPRD, GLDC, TMEM200C, PGAM1P9, SPRING1, RPS3AP42,
EPHA1, CD276, FREM1, EPO, NINL, KCNH5, DCX, SNCAIP, GPR161, GJB1, ATOH1, SSBP3, OCLN, ADAMTS19, SOX11, RNF152, FAM171A1, TYRO3, UNC5C, SLC18A1, ARSL, CPN1, MEX3A, LRRC1, H3C12,
LRRC31, TLE1, RP11-404G16.2, MAGI3, TMEM144, APOC4-APOC2, SETD6P1, ONECUT2, ADGRL2, GLYATL1P4, UGT2B11, ALDH6A1, SLC22A23, LAMB1, ZFP42, NHSL1, CHN2, C8A, ARL5B, AHSG, LRRTM1, MARCHF11, APOM, CTD-2265D6.2, ADGRA3,
TRABD2B, DDC, ENC1, DCTN5, VWCE, RP5-961K14.1, PCDHGA11, IDH1, TEAD2, KIAA0319L, LLGL1, CLSTN3, GUCY2C, ADAMTS16, NLGN4X, RRBP1, FGFR2, SPMIP5, RP11-299A16.1, MECOM, RP11-304C16.2, RP11-304C16.3, SLC22A6, BMF, SERPINA7,
TTC6, ANGPT2, ZNF69, RBM15B, CLCA1, DLG3, IHH, DOP1B, GPRIN2, CARMIL1, GALM, KLHL25, COL26A1, SERPINH1, ACAA1, TMEM207, SLC17A3, ABCA1, XKRX, SLC1A1, NPNT, SH3D19, LRP2, LIN7A, RP11-366M4.14
